brain glioblastoma multiforme
Rattus norvegicus, Alliance of Genome Resources disease annotations

A brain glioma that has material basis in abnormally proliferating cells derives from glial cells, has symptom seizure, headaches, nausea and vomiting, memory loss, changes to personality, mood or concentration; and localized neurological problems.

Identifier: DOID:3073
Synonyms: brain glioblastoma; glioblastoma multiforme of brain
Parent terms: is a brain glioma; is a glioblastoma
Evidence codes: IEA electronic annotation; IEP expression pattern

Associated genes (5):
- Sufu (SUFU negative regulator of hedgehog signaling): marker, IEP PMID:30790292 | marker via orthology, IEA based on SUFU (Hsa)
- Lrrc32 (leucine rich repeat containing 32): implicated via orthology, IEA based on LRRC32 (Hsa)
- Eef2 (eukaryotic translation elongation factor 2): marker via orthology, IEA based on EEF2 (Hsa)
- Mir139 (microRNA 139): marker via orthology, IEA based on MIR139 (Hsa)
- Ncam1 (neural cell adhesion molecule 1): marker via orthology, IEA based on NCAM1 (Hsa)
